Relations of Homo sapiens SMIM11 in MSigDB transcription factor motif sets, through Pathway Commons

SMIM11 has its expression controlled by NRF1.